Organism: Homo sapiens
Source: Probes & Drugs

Targets (4):
- LMNA (lamin A/C): biochemical pActivity 4.75
- AMPC: biochemical pActivity 5.05
- TSHR (thyroid stimulating hormone receptor): biochemical pActivity 5.0
- HTT (huntingtin): biochemical pActivity 5.6

Compound: WAY-300201
